Organism: Homo sapiens
Source: ChEA3 tissue library, circulatory
Content: genes co-expressed with the factor in samples of this tissue

Co-expressed genes (300):
OR51E1, TMIGD2, RP11-16E23.4, GGTA1P, MTND6P15, GABRR1, RP11-49G2.4, MTND6P32, APOC4-APOC2, WDR95P, RP11-802O23.4, ADCYAP1, CD40LG, MTND6P18, LRRC63, RPL21P32, KLRF1, RP11-5P18.1, PTTG2, RP11-64C12.7, BHLHE22, RP11-471L13.3, KRTAP4-2, CES1P2, SIGLEC12,
CLIC4P1, RNASE2, TRBV3-2, MT1P3, MTCO2P4, TRGV1, ADAM30, CTD-2060F24.1, TRBV6-2, RP11-1217F2.17, TEX12, TRAV23DV6, MTCO1P4, RP11-278L15.3, TBXT, MFSD6L, RP11-297K7.1, KRT18P46, RPEP5, SNRPGP20, AC131056.6, GRP, OR7A1P, TMEM95, RP11-12K11.1,
CMA1, UBASH3A, HSPD1P6, CAMP, AC008834.2, AC104306.4, RP11-200A13.1, SPINK1, RARRES2P3, RP11-96F8.1, PRSS2, CH17-219N22.1, RP11-665E10.1, EGFL6, CYCSP48, RP11-163O19.10, TRGJ1, TRGJ2, SPACA5, KIF4CP, MRPS21P2, PAGE5, RP3-468K18.7, RP11-568J23.7, FCAMR,
RHOQP3, TRAJ47, MEIKIN, RP11-866E20.1, GFRA4, RP11-505O17.1, SLAMF6, CYCSP17, CRYGA, CTD-2218K11.3, LAD1, LILRA4, SPTLC1P2, NANOGNBP3, MTND6P9, RP11-58A11.2, KMO, TRAJ49, AKR1D1, CCL17, RARRES2P5, RP1-169I5.4, RP11-481K16.2, RPS27P5, SRIP1,
PGA3, RP3-468K18.5, RP11-3J10.7, RPS15AP38, IL19, MRPS10P1, MUSTN1, DAO, HEATR9, RP11-252I14.1, FABP5P12, RCSD1, IL4, SIT1, AC072061.2, RP11-419L20.2, MTND5P2, AC079199.2, ZNF90P2, ECRG4, AC018693.5, RP11-404F10.6, CYP7A1, TRBV9, RP11-1084A12.1,
CDC50B, RP11-340I6.5, TSLP, IRF8, MMP7, RHOH, MPIG6B, VN2R17P, CBLN1, DNAI2, SEMA5B, CSF2, DNASE2B, HLA-DMB, SERPINE3, SSX4, SSX4B, SLC22A1, RP11-266L9.1, SLAMF7, RP11-237P21.1, RP5-892F13.2, IL2RG, PLBD1, FCGR2B,
ETV3L, RP3-477M7.6, TMEM255A, RP11-240G22.1, HLA-DQB2, IL10RA, PLA2G7, RPS14P8, RP11-65B23.3, NDUFB4P4, RP11-822E23.5, CASKP1, IL6R, PASD1, CTD-2014N11.1, GEM, RP11-134E15.2, H4C12, NF1P10, PTH, ANKRD49, CCDC152, TNFSF8, RP11-88E18.1, TXNP1,
BTF3P6, RP11-383F6.1, RP11-578C11.2, SNRPCP14, MS4A4A, MRPS36P3, SNRPGP14, SEPTIN7P9, UMODL1, PABPC1P8, TRAC, RP11-569D9.5, SLC28A3, ASS1P1, GNLY, NIFKP8, ST14, IRAG2, PTPN20CP, LILRB4, TMEM176A, MTND2P21, GMPSP1, RP11-284B18.3, RP11-268I9.1,
AKR7L, DNTTIP2, EVI2B, TRAT1, HLA-DRB1, RAP1BP2, SERPINB13, RP11-417D4.1, IFNG, CD1D, TUBB3P1, REXO1L1P, RNASE6, RLN1, KARS1P2, TMEM176B, PRSS16, C19orf84, MED15P9, N4BP2L1, TRAJ22, RPL23AP25, IRF5, ABCB5, HCAR3,
C1QA, OMD, FCMR, WAS, RP11-560A7.1, ITGB7, AC008074.1, CCDC175, NMB, EAF2, LAX1, FTLP8, ZNF706, FAM27E2, CDH16, ELOVL7, CD72, IMMP2L, LA16C-17H1.3, P2RX7, RP11-78E6.1, CLEC2B, JAKMIP2, LRRC69, TRIM36,
HMGN2P46, RP11-606M12.1, ARID4B, CDC14A, MREG, CXCL3, RP11-89K11.1, GNRHR2, LCP2, CCL26, SDS, ALDOB, C4orf33, SLN, TYROBP, RP11-626A5.2, RP11-452D12.1, HLA-DPA1, CD74, XCL2, MTND6P7, NLRP3, APBB1IP, CCR7, HK3,
CXCL2, CCL3L3, CCL18, MT1M, HLA-DPB1, ZNF177, PLEK, CCR5, RASSF5, KRT17, HLA-DRB3, NSRP1, ISG20, RP11-166B2.1, MTND1P23, CXCR3, ASTE1, CTD-2062F14.2, RP11-848P1.9, CCRL2, JAKMIP1, IGSF6, FAM177B, SCIMP, AC003006.7

Transcription factor: GRHL1 (grainyhead like transcription factor 1)
